Organism: Homo sapiens
Source: CellMarker 2.0
Tissue: Spleen
Condition: normal

Marker genes (2):
- CR1 (complement C3b/C4b receptor 1 (Knops blood group)): reported as CD35; experiment (PMID 14720144, 17367608)
- FCER2 (Fc epsilon receptor II): reported as CD23; experiment (PMID 17367608)

Cell type: Follicular dendritic cell, Spleen
Cell Ontology: CL:0000442
Papers: Inflammatory pseudotumor-like follicular dendritic cell tumor of the spleen. Pathology international 2004 (PMID 14720144) | Follicular dendritic cell sarcoma of the spleen. Human pathology 2007 (PMID 17367608)
